Exc L2 LINC00507 ATP7B - Brain
Homo sapiens, Enrichr library HuBMAP ASCTplusB augmented 2022

Set type: marker genes of a cell type
Resource: https://hubmapconsortium.github.io/ccf-asct-reporter/

Genes (102):
ACSL6, ACVR1C, AK5, AKAP5, ANKRD34C, ANKS1B, ANO3, ARFGEF3, ASPA, ATRNL1, BCAS1, BEND6, BTBD8, C4orf50, CACNB4, CDKL5, CLCA4, CPEB3, CREG2, CRYM, DGKB, DLG2, DNAJC6, DRD1, DYNC1I1,
ELOVL7, ENPP5, ENTPD3, ERICH3, ERMN, ETNPPL, FAM171B, GABRA1, GABRA2, GABRA4, GABRB1, GABRG1, GDA, GJB6, GLRA3, GPR158, HCN1, HLF, HTR2A, HTR4, IGIP, JAKMIP1, KCNAB1, KCNB1, KCNIP4,
KIAA0319, KRT222, LGI1, LOC105377209, MCF2, MCF2L2, MOBP, MRO, MYBPC1, NALCN, NAPB, NECAB1, NOS1, NR3C2, OPALIN, OTUD7A, PDE8B, PEX5L, PLCB1, PPP2R2C, PPP4R4, RANBP3L, RAPGEF4, RASGRF2, REPS2,
RORB, RP11-707M1.1, RYR2, SAMD12, SCN2B, SCN8A, SEC14L5, SERPINI1, SLC24A2, SLC39A12, SLC4A10, SLC60A1, SLC7A14, SLCO1A2, STEAP2, STXBP6, SV2B, SYN2, SYT16, THRB, TTLL7, UNC13C, UNC80, UPP2, VXN,
WIF1, ZNF365
